Gene list: RPS6KA1
Organism: Homo sapiens
Source: Harmonizome dataset KEA Substrates of Kinases
Set type: kinase
Association: substrate-kinase associations from low-throughput or high-throughput phosphoproteomics data
Measurement: association by data aggregation
ribosomal protein S6 kinase, 90kDa, polypeptide 1. This gene encodes a member of the RSK (ribosomal S6 kinase) family of serine/threonine kinases. This kinase contains 2 nonidentical kinase catalytic domains and phosphorylates various substrates, including members of the mitogen-activated kinase (MAPK) signalling pathway. The activity of this protein has been implicated in controlling cell growth and differentiation. Alternate transcriptional splice variants, encoding different isoforms, have been characterized. [provided by RefSeq, Jul 2008] (NCBI Entrez Gene Database, 6195)
Link: http://www.ncbi.nlm.nih.gov/gene/6195

Genes (72):
- ADD2 (adducin 2)
- BAD (BCL2 associated agonist of cell death)
- BEGAIN (brain enriched guanylate kinase associated)
- CARHSP1 (calcium regulated heat stable protein 1)
- CCNY (cyclin Y)
- CCT2 (chaperonin containing TCP1 subunit 2)
- CDC25A (cell division cycle 25A)
- CDC25B (cell division cycle 25B)
- CDC25C (cell division cycle 25C)
- CDK16 (cyclin dependent kinase 16)
- CEBPB (CCAAT enhancer binding protein beta)
- CIC (capicua transcriptional repressor)
- CREB1 (cAMP responsive element binding protein 1)
- DAPK1 (death associated protein kinase 1)
- DEPTOR (DEP domain containing MTOR interacting protein)
- DMXL2 (Dmx like 2)
- EEF2K (eukaryotic elongation factor 2 kinase)
- EIF4B (eukaryotic translation initiation factor 4B)
- ESR1 (estrogen receptor 1)
- ESR2 (estrogen receptor 2)
- ETV1 (ETS variant transcription factor 1)
- FAM53C (family with sequence similarity 53 member C)
- FGFR1 (fibroblast growth factor receptor 1)
- FLNA (filamin A)
- FOS (Fos proto-oncogene, AP-1 transcription factor subunit)
- GMFB (glia maturation factor beta)
- GSK3B (glycogen synthase kinase 3 beta)
- H3-3B (H3.3 histone B)
- HMGN1 (high mobility group nucleosome binding domain 1)
- IRS1 (insulin receptor substrate 1)
- ITGB4 (integrin subunit beta 4)
- KDM2B (lysine demethylase 2B)
- KRT17 (keratin 17)
- L1CAM (L1 cell adhesion molecule)
- LNPK (lunapark, ER junction formation factor)
- LSP1 (lymphocyte specific protein 1)
- MAPK1 (mitogen-activated protein kinase 1)
- MAPT (microtubule associated protein tau)
- METTL1 (methyltransferase 1, tRNA methylguanosine)
- MITF (melanocyte inducing transcription factor)
- MTOR (mechanistic target of rapamycin kinase)
- MXD1 (MAX dimerization protein 1)
- NDRG2 (NDRG family member 2)
- NFKBIA (NFKB inhibitor alpha)
- NFKBIB (NFKB inhibitor beta)
- NR4A1 (nuclear receptor subfamily 4 group A member 1)
- NR4A2 (nuclear receptor subfamily 4 group A member 2)
- NR4A3 (nuclear receptor subfamily 4 group A member 3)
- PPP1R3A (protein phosphatase 1 regulatory subunit 3A)
- PURG (purine rich element binding protein G)
- RANBP3 (RAN binding protein 3)
- REEP1 (receptor accessory protein 1)
- RPS3P2 (ribosomal protein S3 pseudogene 2)
- RPS6 (ribosomal protein S6)
- RPS6KA1 (ribosomal protein S6 kinase A1)
- RPS6KA3 (ribosomal protein S6 kinase A3)
- RPTOR (regulatory associated protein of MTOR complex 1)
- SIPA1L1 (signal induced proliferation associated 1 like 1)
- SLC4A3 (solute carrier family 4 member 3)
- SLC9A1 (solute carrier family 9 member A1)
- SRF (serum response factor)
- STK11 (serine/threonine kinase 11)
- STRIP1 (striatin interacting protein 1)
- TLE3 (TLE family member 3, transcriptional corepressor)
- TNNI3 (troponin I3, cardiac type)
- TSC2 (TSC complex subunit 2)
- UBXN7 (UBX domain protein 7)
- UFL1 (UFM1 specific ligase 1)
- VASP (vasodilator stimulated phosphoprotein)
- WNT1 (Wnt family member 1)
- WWC1 (WW and C2 domain containing 1)
- YBX1 (Y-box binding protein 1)
